Organism: Homo sapiens
Source: Enrichr library Rummagene transcription factors
Set type: gene sets mined from supplementary tables of open-access papers
Resource: https://rummagene.com/

Genes (17):
RGS1, RGS10, RGS11, RGS12, RGS13, RGS14, RGS16, RGS18, RGS2, RGS21, RGS3, RGS4, RGS5, RGS6, RGS7, RGS8, RGS9

Gene set: PMC3368389-fphys-03-00095.nxml--RGS Protein PITX2
Study: PMC3368389
